Organism: Homo sapiens
Source: Enrichr library Human Phenotype Ontology
Set type: genes associated with a phenotype
Resource: http://www.human-phenotype-ontology.org/

Genes (9):
- ABCD4 (ATP binding cassette subfamily D member 4)
- CBS (cystathionine beta-synthase)
- HCFC1 (host cell factor C1)
- LMBRD1 (LMBR1 domain containing 1)
- MMACHC (metabolism of cobalamin associated C)
- MMADHC (metabolism of cobalamin associated D)
- MTHFR (methylenetetrahydrofolate reductase)
- MTR (5-methyltetrahydrofolate-homocysteine methyltransferase)
- MTRR (5-methyltetrahydrofolate-homocysteine methyltransferase reductase)

Gene set: Homocystinuria (HP:0002156)
